Organism: Homo sapiens
Source: Enrichr library Rare Diseases GeneRIF ARCHS4 Predictions
Set type: genes associated with a disease
Resource: https://www.ncbi.nlm.nih.gov/gene/about-generif

Genes (200):
SQOR, TGOLN2, IER3, AMPD3, FURIN, ARHGAP31, SLC15A3, TBC1D9B, ANO6, CREG1, EHBP1L1, METRNL, C1R, VASP, BOK, ZSWIM8, TOM1, SIGLEC1, SRC, CFB, NINJ1, TAOK2, H6PD, CD151, SPHK1,
ALDH4A1, USF2, TMBIM1, EPAS1, ARHGEF2, RXRA, MYH9, DNAJB2, NDST1, CD81, IGF2R, WDR81, MAPKAPK2, SDF4, TTYH3, CLIP2, TPCN1, GSN, ZDHHC5, SLC12A4, TOM1L2, CTSB, IL13RA1, MMP14, PDXK,
SEC61A1, SIRPA, CD14, LRP10, LRP1, GAK, TBC1D2B, CHMP4B, RRBP1, ARHGEF11, ACSL1, OGFRL1, ARHGEF10L, TSPAN4, CTDSP1, EMILIN2, ACP2, CTIF, GNB1, ZYX, CEBPB, CAPNS1, C1QA, ANXA11, PACSIN2,
LASP1, PPP3R1, ALDH2, NPTN, TPP1, LAMP1, FCGRT, ABCD1, INF2, ENG, PLXNB2, RNF19B, TNS3, RAPGEF1, MVP, LAMB2, MAN2B1, MGAT4B, TICAM1, PXDC1, TGFBR2, MAN2B2, RASSF4, CLCN7, RALGDS,
MYO9B, PLD3, ATXN7L3, MGLL, CYP27A1, SNX9, ARAP1, PIP5K1C, SLC38A10, PPP1R9B, ICAM1, PFKFB3, CHPF2, PSAP, HEXB, WBP2, PILRA, SORBS3, ATRN, ABR, FOSL2, TIMP2, RRAS, CAMTA2, CDC42BPB,
SQSTM1, TRIM8, DENND5A, TNFAIP2, TCIRG1, WDR1, GAS7, STK40, RAB5C, RAB35, TNS2, GRN, GNAI2, MINK1, MAP7D1, HTRA1, APLP2, IQSEC1, AGPAT3, NUCB1, CIC, PRKACA, NAGLU, PLXND1, C1QC,
SLC66A2, PLEKHM2, MOB3C, PPP1R12C, ARL8A, PPARD, SLCO2B1, PHC2, TNFRSF1A, BCL3, FAM20C, PLAUR, CTSD, CTSZ, PNPLA6, ISY1-RAB43, PDGFB, EPB41L3, ADD1, MGAT1, BCL2L2, CLPTM1, TMEM63B, CTSA, ECE1,
OGFR, GRINA, ZC3H12A, GAA, DNAJC5, NACC2, SPSB1, TMEM127, IFNGR2, C1S, TYMP, CD68, TLN1, ITPK1, TFE3, TOLLIP, PLEKHO2, EHD1, NFE2L1, CDC50A, GNS, TNIP1, SBNO2, PC, ZCCHC24

Gene set: Binswanger's disease
